Organism: Homo sapiens
Source: miEAA, GO Annotations indirect mature

microRNAs (20):
- hsa-miR-6727-3p
- hsa-miR-122-3p
- hsa-miR-6833-3p
- hsa-miR-1226-3p
- hsa-miR-6873-3p
- hsa-miR-484
- hsa-miR-6747-3p
- hsa-miR-4666b
- hsa-miR-4768-5p
- hsa-miR-5011-3p
- hsa-miR-1277-5p
- hsa-miR-323b-3p
- hsa-miR-4279
- hsa-miR-4436b-5p
- hsa-miR-6845-3p
- hsa-miR-192-3p
- hsa-miR-190a-3p
- hsa-miR-1976
- hsa-miR-4722-3p
- hsa-miR-5011-5p

microRNA set: ATP adenylyltransferase activity (GO:0003877)
